viable (part 5 of 28)
Candida albicans SC5314, Candida Genome Database phenotype annotations

The ability to grow under standard growth conditions. For S. cerevisiae, this means that visible colonies are formed from single cells on complete glucose medium (YPD) plates at 30 deg C under normal atmospheric conditions.

Identifier: APO:0000113
Parent terms: is a essentiality
Child terms with annotated genes: viable (caspofungin) (8); viable (L-lysine) (1); viable (fluconazole) (1); viable (adenine) (1)
Aspect: observable

Genes whose perturbation gives this phenotype, continued:
- CAALFM_C307910WA: null, homozygous diploid, systematic mutation set PMID:14663094; null, haploid, large-scale survey, synthetic complete medium (SDC), 30 deg PMID:30377286
- HUB1: null, haploid, large-scale survey, synthetic complete medium (SDC), 30 deg PMID:30377286; repressible, heterozygous diploid, large-scale survey PMID:38980041
- ATG5: null, haploid, large-scale survey, synthetic complete medium (SDC), 30 deg PMID:30377286
- FGR6-3 (pseudo): null, heterozygous diploid, classical genetics PMID:12773383
- CAALFM_C301740CA: null, haploid, large-scale survey, synthetic complete medium (SDC), 30 deg PMID:30377286
- CLB4: repressible, homozygous diploid, large-scale survey, under repressive conditions PMID:34764269; null, homozygous diploid, systematic mutation set PMID:20543849; null, heterozygous diploid, classical genetics PMID:15888543; 1 more
- RAD52: null, homozygous diploid, classical genetics PMID:18026727; overexpression, heterozygous diploid, classical genetics PMID:18026727; null, heterozygous diploid, large-scale survey PMID:17604452; 3 more
- EAF7: repressible, homozygous diploid, large-scale survey, under repressive conditions PMID:34764269; null, haploid, large-scale survey, synthetic complete medium (SDC), 30 deg PMID:30377286; null, homozygous diploid, classical genetics PMID:18685084
- MAE1: null, haploid, large-scale survey, synthetic complete medium (SDC), 30 deg PMID:30377286; null, heterozygous diploid, large-scale survey PMID:17604452; repressible, homozygous diploid, large-scale survey, under repressive conditions PMID:34764269
- CAALFM_C206570CA: null, haploid, large-scale survey, synthetic complete medium (SDC), 30 deg PMID:30377286
- CAALFM_C402150CA: null, haploid, large-scale survey, synthetic complete medium (SDC), 30 deg PMID:30377286
- CAALFM_CR09620CA: null, haploid, large-scale survey, synthetic complete medium (SDC), 30 deg PMID:30377286
- OSM2: null, haploid, large-scale survey, synthetic complete medium (SDC), 30 deg PMID:30377286; null, heterozygous diploid, large-scale survey PMID:17604452
- CAALFM_C103690WA: null, haploid, large-scale survey, synthetic complete medium (SDC), 30 deg PMID:30377286
- CAALFM_C201140CA: null, haploid, large-scale survey, synthetic complete medium (SDC), 30 deg PMID:30377286
- PGA63: null, haploid, large-scale survey, synthetic complete medium (SDC), 30 deg PMID:30377286; null, heterozygous diploid, large-scale survey PMID:17604452
- CAALFM_C114030WA: null, haploid, large-scale survey, synthetic complete medium (SDC), 30 deg PMID:30377286; null, heterozygous diploid, large-scale survey PMID:17604452
- CAALFM_C204000CA: null, haploid, large-scale survey, synthetic complete medium (SDC), 30 deg PMID:30377286
- TIF34: null, heterozygous diploid, large-scale survey PMID:17604452
- BUD2: null, homozygous diploid, classical genetics PMID:16002653; null, heterozygous diploid, classical genetics PMID:16002653
- SYS1: null, heterozygous diploid, large-scale survey PMID:17604452; null, haploid, large-scale survey, synthetic complete medium (SDC), 30 deg PMID:30377286
- FET3: null, haploid, large-scale survey, synthetic complete medium (SDC), 30 deg PMID:30377286; null, heterozygous diploid, large-scale survey PMID:17604452; null, homozygous diploid, classical genetics PMID:10517594
- CPY1: null, haploid, large-scale survey, synthetic complete medium (SDC), 30 deg PMID:30377286
- APL5: null, homozygous diploid, systematic mutation set PMID:14663094; null, haploid, large-scale survey, synthetic complete medium (SDC), 30 deg PMID:30377286; null, heterozygous diploid, large-scale survey PMID:17604452
- LEM3: null, heterozygous diploid, classical genetics PMID:16078083; null, homozygous diploid, classical genetics PMID:16078083; null, haploid, large-scale survey, synthetic complete medium (SDC), 30 deg PMID:30377286; 1 more
- LAB5 (putative lipoate synthase): null, haploid, large-scale survey, synthetic complete medium (SDC), 30 deg PMID:30377286
- CAALFM_C102290CA: null, heterozygous diploid, large-scale survey PMID:17604452; null, haploid, large-scale survey, synthetic complete medium (SDC), 30 deg PMID:30377286
- CAALFM_C200180CA: null, heterozygous diploid, large-scale survey PMID:17604452; null, haploid, large-scale survey, synthetic complete medium (SDC), 30 deg PMID:30377286
- CAALFM_CR02680WA: null, heterozygous diploid, large-scale survey PMID:17604452
- CAALFM_C103660WA: null, haploid, large-scale survey, synthetic complete medium (SDC), 30 deg PMID:30377286
- CAALFM_C101470WA: null, heterozygous diploid, large-scale survey PMID:17604452
- CAALFM_CR03840CA: null, haploid, large-scale survey, synthetic complete medium (SDC), 30 deg PMID:30377286
- IFR2: null, haploid, large-scale survey, synthetic complete medium (SDC), 30 deg PMID:30377286; null, heterozygous diploid, large-scale survey PMID:17604452
- BUL1: null, haploid, large-scale survey, synthetic complete medium (SDC), 30 deg PMID:30377286; null, homozygous diploid, systematic mutation set PMID:14663094
- ALS5: null, homozygous diploid, systematic mutation set PMID:20543849; null, homozygous diploid, classical genetics PMID:17654269
- CAALFM_CR08900CA (cleavage polyadenylation factor subunit): null, heterozygous diploid, large-scale survey PMID:17604452; null, haploid, large-scale survey, synthetic complete medium (SDC), 30 deg PMID:30377286
- RFA1: null, heterozygous diploid, large-scale survey PMID:17604452
- CAALFM_C203700WA: null, heterozygous diploid, large-scale survey PMID:17604452; null, haploid, large-scale survey, synthetic complete medium (SDC), 30 deg PMID:30377286
- CAALFM_C404120CA: null, heterozygous diploid, large-scale survey PMID:17604452
- CAALFM_C602490CA: null, haploid, large-scale survey, synthetic complete medium (SDC), 30 deg PMID:30377286
- CAALFM_C401910WA: null, heterozygous diploid, large-scale survey PMID:17604452
- NMT1: null, heterozygous diploid, large-scale survey PMID:17604452; null, heterozygous diploid, classical genetics PMID:9043113; reduction of function, unknown ploidy, classical genetics PMID:9043113; 2 more
- HTA1: null, haploid, large-scale survey, synthetic complete medium (SDC), 30 deg PMID:30377286; null, heterozygous diploid, large-scale survey PMID:17604452
- SEN15: repressible, homozygous diploid, large-scale survey, under repressive conditions PMID:34764269
- MDJ2: null, homozygous diploid, systematic mutation set PMID:20543849; null, haploid, large-scale survey, synthetic complete medium (SDC), 30 deg PMID:30377286
- DIC1: null, haploid, large-scale survey, synthetic complete medium (SDC), 30 deg PMID:30377286; null, heterozygous diploid, large-scale survey PMID:17604452
- CAALFM_C202410WA: null, haploid, large-scale survey, synthetic complete medium (SDC), 30 deg PMID:30377286; null, heterozygous diploid, large-scale survey PMID:17604452
- CAALFM_CR03160WA: null, haploid, large-scale survey, synthetic complete medium (SDC), 30 deg PMID:30377286
- CAALFM_C101300WA: null, haploid, large-scale survey, synthetic complete medium (SDC), 30 deg PMID:30377286; null, heterozygous diploid, large-scale survey PMID:17604452
- CAALFM_CR08740WA: null, haploid, large-scale survey, synthetic complete medium (SDC), 30 deg PMID:30377286
- CAALFM_C103470CA: null, haploid, large-scale survey, synthetic complete medium (SDC), 30 deg PMID:30377286; null, homozygous diploid, systematic mutation set PMID:20543849; null, heterozygous diploid, large-scale survey PMID:17604452
- DPB2: null, heterozygous diploid, classical genetics PMID:10953084
- IFF5: null, haploid, large-scale survey, synthetic complete medium (SDC), 30 deg PMID:30377286; repressible, homozygous diploid, large-scale survey, under repressive conditions PMID:34764269
- CAALFM_C209600CA: null, homozygous diploid, systematic mutation set PMID:14663094; null, haploid, large-scale survey, synthetic complete medium (SDC), 30 deg PMID:30377286
- SNP1: repressible, heterozygous diploid, large-scale survey PMID:38980041; repressible, homozygous diploid, large-scale survey, under repressive conditions PMID:34764269
- PHO85: null, heterozygous diploid, large-scale survey PMID:17604452; repressible, homozygous diploid, large-scale survey, under repressive conditions PMID:34764269
- STE11: null, homozygous diploid, classical genetics PMID:17804815; repressible, homozygous diploid, large-scale survey, under repressive conditions PMID:34764269; null, haploid, large-scale survey, synthetic complete medium (SDC), 30 deg PMID:30377286; 2 more
- CAALFM_C504260WA: null, heterozygous diploid, large-scale survey PMID:17604452; null, haploid, large-scale survey, synthetic complete medium (SDC), 30 deg PMID:30377286
- LAC1: null, haploid, large-scale survey, synthetic complete medium (SDC), 30 deg PMID:30377286; null, heterozygous diploid, large-scale survey PMID:17604452; null, homozygous diploid, classical genetics PMID:22211636
- DCR1 (ribonuclease III): null, heterozygous diploid, large-scale survey PMID:17604452
- CAALFM_C302620CA: null, heterozygous diploid, large-scale survey PMID:17604452; null, haploid, large-scale survey, synthetic complete medium (SDC), 30 deg PMID:30377286
- CAALFM_C104930CA: null, haploid, large-scale survey, synthetic complete medium (SDC), 30 deg PMID:30377286; null, homozygous diploid, systematic mutation set PMID:20543849
- CAALFM_C600630WA: null, homozygous diploid, systematic mutation set PMID:20543849; null, haploid, large-scale survey, synthetic complete medium (SDC), 30 deg PMID:30377286
- VPS21 (Rab family GTPase): null, homozygous diploid, classical genetics PMID:40083411; null, homozygous diploid, classical genetics PMID:19364843; null, haploid, large-scale survey, synthetic complete medium (SDC), 30 deg PMID:30377286
- CAALFM_C109790CA: null, haploid, large-scale survey, synthetic complete medium (SDC), 30 deg PMID:30377286; null, homozygous diploid, systematic mutation set PMID:20543849
- MPH1: null, haploid, large-scale survey, synthetic complete medium (SDC), 30 deg PMID:30377286
- CAALFM_C603290WA: repressible, homozygous diploid, large-scale survey, under repressive conditions PMID:34764269; null, haploid, large-scale survey, synthetic complete medium (SDC), 30 deg PMID:30377286
- PRE1: null, haploid, large-scale survey, synthetic complete medium (SDC), 30 deg PMID:30377286; null, heterozygous diploid, large-scale survey PMID:17604452
- RPN12: null, heterozygous diploid, large-scale survey PMID:17604452
- CAALFM_C101340CA: null, haploid, large-scale survey, synthetic complete medium (SDC), 30 deg PMID:30377286
- CAALFM_C702340CA: null, heterozygous diploid, large-scale survey PMID:17604452; null, haploid, large-scale survey, synthetic complete medium (SDC), 30 deg PMID:30377286
- CAALFM_C407010CA: null, homozygous diploid, systematic mutation set PMID:20543849; null, haploid, large-scale survey, synthetic complete medium (SDC), 30 deg PMID:30377286
- CAALFM_C405810WA: null, haploid, large-scale survey, synthetic complete medium (SDC), 30 deg PMID:30377286; null, homozygous diploid, systematic mutation set PMID:20543849
- RIM11: null, haploid, large-scale survey, synthetic complete medium (SDC), 30 deg PMID:30377286; null, homozygous diploid, systematic mutation set PMID:14663094; repressible, homozygous diploid, large-scale survey, under repressive conditions PMID:34764269
- ULP2: null, haploid, large-scale survey, synthetic complete medium (SDC), 30 deg PMID:30377286; null, homozygous diploid, systematic mutation set PMID:20543849; null, heterozygous diploid, large-scale survey PMID:17604452
- CAALFM_C210020CA: null, haploid, large-scale survey, synthetic complete medium (SDC), 30 deg PMID:30377286
- SGO1: null, haploid, large-scale survey, synthetic complete medium (SDC), 30 deg PMID:30377286
- LEU4: null, haploid, large-scale survey, synthetic complete medium (SDC), 30 deg PMID:30377286; null, heterozygous diploid, large-scale survey PMID:17604452
- CAALFM_C602420WA: null, homozygous diploid, classical genetics PMID:21414038; null, haploid, large-scale survey, synthetic complete medium (SDC), 30 deg PMID:30377286
- GDA1: null, heterozygous diploid, classical genetics PMID:12455990; null, homozygous diploid, classical genetics PMID:12455990; null, haploid, large-scale survey, synthetic complete medium (SDC), 30 deg PMID:30377286
- CAALFM_CR04750WA (uncharacterized protein): null, haploid, large-scale survey, synthetic complete medium (SDC), 30 deg PMID:30377286
- RPN7 (proteasome regulatory particle lid subunit): null, heterozygous diploid, large-scale survey PMID:17604452
- CAALFM_C405350WA: null, homozygous diploid, systematic mutation set PMID:14663094; null, haploid, large-scale survey, synthetic complete medium (SDC), 30 deg PMID:30377286; null, heterozygous diploid, large-scale survey PMID:17604452
- OLE1: null, heterozygous diploid, large-scale survey PMID:17604452
- DUT1: null, heterozygous diploid, large-scale survey PMID:17604452
- SEC27: null, heterozygous diploid, large-scale survey PMID:17604452
- CAALFM_C204080WA: null, haploid, large-scale survey, synthetic complete medium (SDC), 30 deg PMID:30377286; null, homozygous diploid, systematic mutation set PMID:14663094
- CAALFM_C504140WA: null, haploid, large-scale survey, synthetic complete medium (SDC), 30 deg PMID:30377286
- CAALFM_C503000CA: null, heterozygous diploid, large-scale survey PMID:17604452; null, haploid, large-scale survey, synthetic complete medium (SDC), 30 deg PMID:30377286
- HPC2: repressible, homozygous diploid, large-scale survey, under repressive conditions PMID:34764269; null, haploid, large-scale survey, synthetic complete medium (SDC), 30 deg PMID:30377286
- SVF1: null, heterozygous diploid, large-scale survey PMID:17604452
- CAALFM_C107280CA: null, haploid, large-scale survey, synthetic complete medium (SDC), 30 deg PMID:30377286
- CAALFM_CR00820CA: null, heterozygous diploid, large-scale survey PMID:17604452
- CDC34: null, heterozygous diploid, large-scale survey PMID:17604452
- CAALFM_C704060WA (uncharacterized protein): null, haploid, large-scale survey, synthetic complete medium (SDC), 30 deg PMID:30377286
- CAALFM_C111560CA (uncharacterized protein): null, haploid, large-scale survey, synthetic complete medium (SDC), 30 deg PMID:30377286; repressible, homozygous diploid, large-scale survey, under repressive conditions PMID:34764269
- CHS4: null, homozygous diploid, classical genetics PMID:10439400; null, haploid, large-scale survey, synthetic complete medium (SDC), 30 deg PMID:30377286; null, homozygous diploid, systematic mutation set PMID:20543849
- UGA11 (Uga11p): null, haploid, large-scale survey, synthetic complete medium (SDC), 30 deg PMID:30377286; null, heterozygous diploid, large-scale survey PMID:17604452
- PMP3: null, homozygous diploid, classical genetics PMID:39342747; null, haploid, large-scale survey, synthetic complete medium (SDC), 30 deg PMID:30377286
- CAALFM_C102960CA: null, heterozygous diploid, large-scale survey PMID:17604452
- TIM10: null, heterozygous diploid, large-scale survey PMID:17604452
- CAALFM_C400920CA: null, haploid, large-scale survey, synthetic complete medium (SDC), 30 deg PMID:30377286
- CAALFM_C700920CA: null, haploid, large-scale survey, synthetic complete medium (SDC), 30 deg PMID:30377286
- CAALFM_C407140WA: null, heterozygous diploid, large-scale survey PMID:17604452; null, haploid, large-scale survey, synthetic complete medium (SDC), 30 deg PMID:30377286
- HHT21: null, homozygous diploid, classical genetics PMID:38000336; null, haploid, large-scale survey, synthetic complete medium (SDC), 30 deg PMID:30377286
- CAALFM_C702430CA (uncharacterized protein): null, haploid, large-scale survey, synthetic complete medium (SDC), 30 deg PMID:30377286
- NIP1: null, heterozygous diploid, large-scale survey PMID:17604452
- NUE1: null, homozygous diploid, classical genetics PMID:31239372; repressible, homozygous diploid, large-scale survey, under repressive conditions PMID:34764269
- AAT21 (aspartate transaminase): null, haploid, large-scale survey, synthetic complete medium (SDC), 30 deg PMID:30377286; null, heterozygous diploid, large-scale survey PMID:17604452
- HGT10: null, haploid, large-scale survey, synthetic complete medium (SDC), 30 deg PMID:30377286; null, heterozygous diploid, large-scale survey PMID:17604452; null, homozygous diploid, classical genetics PMID:19383674
- GYP2: null, haploid, large-scale survey, synthetic complete medium (SDC), 30 deg PMID:30377286
- CAALFM_C603070CA: null, haploid, large-scale survey, synthetic complete medium (SDC), 30 deg PMID:30377286
- SNO1: null, haploid, large-scale survey, synthetic complete medium (SDC), 30 deg PMID:30377286; null, heterozygous diploid, large-scale survey PMID:17604452
- CAALFM_C602740WA: null, haploid, large-scale survey, synthetic complete medium (SDC), 30 deg PMID:30377286; null, homozygous diploid, systematic mutation set PMID:20543849
- CAM1-1: null, heterozygous diploid, large-scale survey PMID:17604452; null, haploid, large-scale survey, synthetic complete medium (SDC), 30 deg PMID:30377286
- GYP5: null, homozygous diploid, classical genetics PMID:25326521; null, haploid, large-scale survey, synthetic complete medium (SDC), 30 deg PMID:30377286
- CAALFM_C207280WA: null, haploid, large-scale survey, synthetic complete medium (SDC), 30 deg PMID:30377286; null, heterozygous diploid, large-scale survey PMID:17604452
- CAALFM_CR06620WA: null, haploid, large-scale survey, synthetic complete medium (SDC), 30 deg PMID:30377286
- CTM1 (cytochrome c lysine N-methyltransferase): null, homozygous diploid, classical genetics PMID:37980562; null, haploid, large-scale survey, synthetic complete medium (SDC), 30 deg PMID:30377286
- CAALFM_C603740WA: null, haploid, large-scale survey, synthetic complete medium (SDC), 30 deg PMID:30377286
- MGM101: null, heterozygous diploid, large-scale survey PMID:17604452
- CAALFM_C701320WA: null, haploid, large-scale survey, synthetic complete medium (SDC), 30 deg PMID:30377286; null, heterozygous diploid, large-scale survey PMID:17604452
- PCK1: null, heterozygous diploid, large-scale survey PMID:17604452; null, haploid, large-scale survey, synthetic complete medium (SDC), 30 deg PMID:30377286
- CYS3: null, haploid, large-scale survey, synthetic complete medium (SDC), 30 deg PMID:30377286
- CAALFM_C209420WA: null, haploid, large-scale survey, synthetic complete medium (SDC), 30 deg PMID:30377286
- CAALFM_C300950CA: null, haploid, large-scale survey, synthetic complete medium (SDC), 30 deg PMID:30377286
- AYR2 (Ayr2p): null, haploid, large-scale survey, synthetic complete medium (SDC), 30 deg PMID:30377286; null, heterozygous diploid, large-scale survey PMID:17604452
- GAC2: repressible, homozygous diploid, large-scale survey, under repressive conditions PMID:34764269; null, haploid, large-scale survey, synthetic complete medium (SDC), 30 deg PMID:30377286
- CAALFM_C114160WA: repressible, homozygous diploid, large-scale survey, under repressive conditions PMID:34764269; null, heterozygous diploid, large-scale survey PMID:17604452; null, haploid, large-scale survey, synthetic complete medium (SDC), 30 deg PMID:30377286
- BMT8: reduction of function, homozygous diploid, systematic mutation set, transposon insertion is 553 bp upstream of the translational start codon PMID:20141603; null, haploid, large-scale survey, synthetic complete medium (SDC), 30 deg PMID:30377286; null, homozygous diploid, classical genetics, rich medium, wild-type growth rate PMID:18234669
- CAALFM_CR00670CA (tRNA:m4X modification enzyme): null, haploid, large-scale survey, synthetic complete medium (SDC), 30 deg PMID:30377286
- CAALFM_C601300WA: null, homozygous diploid, systematic mutation set PMID:20543849; null, heterozygous diploid, large-scale survey PMID:17604452; null, haploid, large-scale survey, synthetic complete medium (SDC), 30 deg PMID:30377286
- PMT2: null, heterozygous diploid, classical genetics PMID:15659169; repressible, homozygous diploid, large-scale survey, under repressive conditions PMID:34764269; null, heterozygous diploid, large-scale survey PMID:17604452
- SPO72: null, heterozygous diploid, large-scale survey PMID:17604452; null, haploid, large-scale survey, synthetic complete medium (SDC), 30 deg PMID:30377286; null, homozygous diploid, classical genetics PMID:25711686
- GAD1: null, heterozygous diploid, large-scale survey PMID:17604452; null, haploid, large-scale survey, synthetic complete medium (SDC), 30 deg PMID:30377286
- CAALFM_C304730CA: null, haploid, large-scale survey, synthetic complete medium (SDC), 30 deg PMID:30377286
- STD1: repressible, homozygous diploid, large-scale survey, under repressive conditions PMID:34764269; null, haploid, large-scale survey, synthetic complete medium (SDC), 30 deg PMID:30377286
- CAALFM_C701500WA: null, haploid, large-scale survey, synthetic complete medium (SDC), 30 deg PMID:30377286
- CAALFM_C701690WA: null, haploid, large-scale survey, synthetic complete medium (SDC), 30 deg PMID:30377286
- KRE9: null, homozygous diploid, classical genetics PMID:9707560; null, heterozygous diploid, classical genetics PMID:9707560; null, heterozygous diploid, large-scale survey PMID:17604452
- SNF1: null, homozygous diploid, classical genetics PMID:38949302; null, homozygous diploid, classical genetics PMID:32817381
- HAL21: null, heterozygous diploid, large-scale survey PMID:17604452; null, haploid, large-scale survey, synthetic complete medium (SDC), 30 deg PMID:30377286
- SAS2: null, homozygous diploid, classical genetics PMID:19555456; repressible, homozygous diploid, large-scale survey, under repressive conditions PMID:34764269; null, haploid, large-scale survey, synthetic complete medium (SDC), 30 deg PMID:30377286; 2 more
- TEL1: null, haploid, large-scale survey, synthetic complete medium (SDC), 30 deg PMID:30377286; repressible, homozygous diploid, large-scale survey, under repressive conditions PMID:34764269
- CAALFM_C203450WA: null, homozygous diploid, systematic mutation set PMID:20141603; null, haploid, large-scale survey, synthetic complete medium (SDC), 30 deg PMID:30377286
- CAALFM_C200620CA: null, haploid, large-scale survey, synthetic complete medium (SDC), 30 deg PMID:30377286
- PTP2: null, haploid, large-scale survey, synthetic complete medium (SDC), 30 deg PMID:30377286
- PDC2: null, haploid, large-scale survey, synthetic complete medium (SDC), 30 deg PMID:30377286; null, heterozygous diploid, large-scale survey PMID:17604452
- CAALFM_C403140CA: null, heterozygous diploid, large-scale survey PMID:17604452; null, haploid, large-scale survey, synthetic complete medium (SDC), 30 deg PMID:30377286; repressible, homozygous diploid, large-scale survey, under repressive conditions PMID:34764269
- TPD3: repressible, homozygous diploid, large-scale survey, under repressive conditions PMID:34764269; null, homozygous diploid, classical genetics PMID:26991697; null, heterozygous diploid, large-scale survey PMID:17604452
- CAALFM_C210000CA: null, haploid, large-scale survey, synthetic complete medium (SDC), 30 deg PMID:30377286
- CAALFM_C306990WA: null, homozygous diploid, systematic mutation set PMID:20543849; null, heterozygous diploid, large-scale survey PMID:17604452; null, haploid, large-scale survey, synthetic complete medium (SDC), 30 deg PMID:30377286
- CAALFM_C301510WA: null, haploid, large-scale survey, synthetic complete medium (SDC), 30 deg PMID:30377286; null, heterozygous diploid, large-scale survey PMID:17604452
- CAALFM_C305540CA: null, haploid, large-scale survey, synthetic complete medium (SDC), 30 deg PMID:30377286
- HOS2: null, heterozygous diploid, large-scale survey PMID:17604452; null, homozygous diploid, classical genetics PMID:20730094; null, homozygous diploid, classical genetics PMID:19555456; 1 more
- HIS1: null, homozygous diploid, classical genetics, phenotype is also observed in the WO-1 background PMID:20737428; null, haploid, large-scale survey, synthetic complete medium (SDC), 30 deg PMID:30377286; null, heterozygous diploid, large-scale survey PMID:17604452; 1 more
- CAALFM_C403720CA: null, heterozygous diploid, large-scale survey PMID:17604452; null, haploid, large-scale survey, synthetic complete medium (SDC), 30 deg PMID:30377286
- CAALFM_C501090CA (uncharacterized protein): null, haploid, large-scale survey, synthetic complete medium (SDC), 30 deg PMID:30377286
- ARO2: repressible, heterozygous diploid, classical genetics, on SD medium under repression with dox PMID:39918333; null, heterozygous diploid, large-scale survey PMID:17604452
- VMA4 (H(+)-transporting V1 sector ATPase subunit E): null, homozygous diploid, classical genetics PMID:31542189; null, heterozygous diploid, large-scale survey PMID:17604452
- CAALFM_C700460WA (uncharacterized protein): null, haploid, large-scale survey, synthetic complete medium (SDC), 30 deg PMID:30377286
- FET34: null, homozygous diploid, classical genetics PMID:23579686; null, haploid, large-scale survey, synthetic complete medium (SDC), 30 deg PMID:30377286
- CAALFM_C500250CA: null, haploid, large-scale survey, synthetic complete medium (SDC), 30 deg PMID:30377286
- REX3: null, heterozygous diploid, large-scale survey PMID:17604452; null, haploid, large-scale survey, synthetic complete medium (SDC), 30 deg PMID:30377286
- CAALFM_C703730CA: null, haploid, large-scale survey, synthetic complete medium (SDC), 30 deg PMID:30377286
- GST2: null, homozygous diploid, classical genetics PMID:24931501; null, haploid, large-scale survey, synthetic complete medium (SDC), 30 deg PMID:30377286
- POB3: null, heterozygous diploid, large-scale survey PMID:17604452; null, heterozygous diploid, classical genetics, heterozygous transposon insertion PMID:12773383
- GNP1: null, haploid, large-scale survey, synthetic complete medium (SDC), 30 deg PMID:30377286; null, heterozygous diploid, large-scale survey PMID:17604452
- PBR1: null, haploid, large-scale survey, synthetic complete medium (SDC), 30 deg PMID:30377286
- DCG1: null, haploid, large-scale survey, synthetic complete medium (SDC), 30 deg PMID:30377286
- CAALFM_C702450WA (uncharacterized protein): null, heterozygous diploid, large-scale survey PMID:17604452; null, haploid, large-scale survey, synthetic complete medium (SDC), 30 deg PMID:30377286
- CAALFM_CR00370WA: null, homozygous diploid, systematic mutation set PMID:20543849; null, haploid, large-scale survey, synthetic complete medium (SDC), 30 deg PMID:30377286; repressible, homozygous diploid, large-scale survey, under repressive conditions PMID:34764269
- ADP1: null, haploid, large-scale survey, synthetic complete medium (SDC), 30 deg PMID:30377286; null, heterozygous diploid, large-scale survey PMID:17604452; null, homozygous diploid, systematic mutation set PMID:20543849
- CAALFM_CR10390WA: null, heterozygous diploid, large-scale survey PMID:17604452
- DFG10: null, homozygous diploid, systematic mutation set PMID:20543849; null, haploid, large-scale survey, synthetic complete medium (SDC), 30 deg PMID:30377286
- CAALFM_C703310WA: null, haploid, large-scale survey, synthetic complete medium (SDC), 30 deg PMID:30377286; null, homozygous diploid, classical genetics PMID:31239372
- CAALFM_C301940CA: null, haploid, large-scale survey, synthetic complete medium (SDC), 30 deg PMID:30377286; null, homozygous diploid, systematic mutation set PMID:20543849
- CAALFM_C406910WA: null, haploid, large-scale survey, synthetic complete medium (SDC), 30 deg PMID:30377286; null, heterozygous diploid, large-scale survey PMID:17604452
- CAALFM_C503710CA: null, homozygous diploid, systematic mutation set PMID:20543849; null, heterozygous diploid, large-scale survey PMID:17604452; null, haploid, large-scale survey, synthetic complete medium (SDC), 30 deg PMID:30377286
- CDL1: null, haploid, large-scale survey, synthetic complete medium (SDC), 30 deg PMID:30377286
- SAH1: null, heterozygous diploid, large-scale survey PMID:17604452
- CPP1: null, homozygous diploid, classical genetics PMID:9596738; null, homozygous diploid, classical genetics PMID:9398674; null, homozygous diploid, systematic mutation set PMID:20543849; 1 more
- MBF1 (Mbf1p): null, haploid, large-scale survey, synthetic complete medium (SDC), 30 deg PMID:30377286; null, heterozygous diploid, large-scale survey PMID:17604452
- CAALFM_C106560WA: null, haploid, large-scale survey, synthetic complete medium (SDC), 30 deg PMID:30377286
- RPS27A: null, haploid, large-scale survey, synthetic complete medium (SDC), 30 deg PMID:30377286
- ALS6: null, homozygous diploid, classical genetics PMID:17654269; repressible, homozygous diploid, large-scale survey, under repressive conditions PMID:34764269; null, heterozygous diploid, large-scale survey PMID:17604452
- CSP2: null, haploid, large-scale survey, synthetic complete medium (SDC), 30 deg PMID:30377286
- CAALFM_CR02420WA: null, heterozygous diploid, large-scale survey PMID:17604452
- SAM35: repressible, homozygous diploid, large-scale survey, under repressive conditions PMID:34764269
- CAALFM_C101710WA: null, haploid, large-scale survey, synthetic complete medium (SDC), 30 deg PMID:30377286
- CAALFM_CR07640CA: null, haploid, large-scale survey, synthetic complete medium (SDC), 30 deg PMID:30377286
- MRP2: null, heterozygous diploid, classical genetics, heterozygous transposon insertion PMID:12773383
- PDE1: null, homozygous diploid, classical genetics PMID:17614954; null, haploid, large-scale survey, synthetic complete medium (SDC), 30 deg PMID:30377286
- CAALFM_CR07540CA (uncharacterized protein): null, haploid, large-scale survey, synthetic complete medium (SDC), 30 deg PMID:30377286
- HYS2: null, heterozygous diploid, large-scale survey PMID:17604452
- CAALFM_C208990CA: null, haploid, large-scale survey, synthetic complete medium (SDC), 30 deg PMID:30377286; repressible, homozygous diploid, large-scale survey, under repressive conditions PMID:34764269; null, homozygous diploid, systematic mutation set PMID:20543849
- CDC10: null, homozygous diploid, classical genetics PMID:16858141; null, homozygous diploid, classical genetics, wild-type growth rate PMID:12819094; null, homozygous diploid, classical genetics, wild-type growth rate PMID:12181342; 5 more
- SEC34: null, homozygous diploid, systematic mutation set PMID:14663094; repressible, homozygous diploid, large-scale survey, under repressive conditions PMID:34764269; null, haploid, large-scale survey, synthetic complete medium (SDC), 30 deg PMID:30377286
- CAALFM_CR07370WA (uncharacterized protein): null, haploid, large-scale survey, synthetic complete medium (SDC), 30 deg PMID:30377286
